Organism: Homo sapiens
Source: Harmonizome dataset GeneRIF Biological Term Annotations
Set type: biological term
Association: gene-biological term associations from literature-supported statements describing functions of genes
Measurement: association by literature curation

Genes (931):
EGFR, CYP17A1, ADIPOR2, BMP4, LCN2, PDGFRB, ATM, SELL, CACNA1E, GRK2, SRSF3, EXOC2, NRIP1, ABCC8, SHB, CDKN2A, CD44, SELE, LPIN1, CHGA, OTUB2, ZFP36, BMP7, PIN4, CIDEC,
DIO3, SLC16A1, COBLL1, SMAD2, ASIP, SYP, RAB5A, IL6, EGF, PON1, GH1, ACP1, IGFBP1, GRB14, TNFRSF11B, SLC25A12, MIR33A, INS-IGF2, MGAM, DRD2, SFTPD, LIPC, CAMK2G, VSNL1, NPC1,
FNTA, SCG5, PID1, NR4A3, MTHFR, GHRL, ALMS1, FFAR3, UCP3, ESR1, RLN1, RETN, HMGCR, ADCY5, FOXO4, NTRK3, MMP9, PPP1CB, AQP3, CRYAB, NOD2, GPT2, CYP4A11, LCAT, S100A9,
PRLR, HSP90AA1, RIMS1, CCR2, APPL1, SLC7A2, DOK4, FGF19, FASLG, RAN, BACE2, UTS2, RAC1, PALD1, UCP1, BCL11A, CRKL, MT2A, IFNL3, KCNK3, NPHS1, ENHO, PLD2, PPARD, SOCS3,
MIR144, MSTN, BAD, ADRA2B, RHOA, VASP, PDGFA, GCLC, CYBB, GAD2, TACR1, IL10, CXCL8, GGPS1, NR1H3, MC3R, CNR2, ADRB1, BRS3, GSK3A, HLA-DQA1, HCAR2, LDLR, SEL1L, TFRC,
TGM2, G6PC1, SRD5A3, MIF, VWF, ESR2, PIK3CB, IAPP, PIK3C3, KCNH2, CPD, ABL1, PTX3, ANGPTL8, CD36, CDK5R1, HTT, RB1, STX3, CTNNB1, LIPE, ADORA1, AGTRAP, MCU, RAD51,
PLIN1, CNR1, AHSG, NKX6-1, SFTPA1, F7, USF1, SQSTM1, ARAP1, ALB, CDK4, FUT7, SLC5A3, CLPS, BAIAP2L1, GPAT4, NPY, IGFBP3, DOK5, PIK3CG, FABP1, NPPB, MIR145, PAX6, AMY1A,
TRPM2, FGFR4, ACAT1, KCNB1, ERBB3, GGT1, NTRK1, MIR143, HBA1, P2RX7, KLF15, IL18, PDPK1, IGFL1, MAFA, MMP12, GCG, PTPRN2, FFAR1, POU2F1, ACLY, EDN1, CEBPB, AR, ABCG8,
MIR133A1, KLK1, MIR96, MIR93, CLTRN, ELAVL1, RHOQ, TRPV4, DERL1, PPM1K, CXCL10, TGFBI, IL6ST, CX3CL1, SH2B1, FABP4, SORD, IGF2R, ICA1, UBE2I, SLC29A2, ITPR1, MMP14, SLC2A3, CYP2E1,
FABP3, AKT1S1, FHL1, CDKAL1, C1QTNF12, GHR, YBX1, PTBP1, SLC2A4, ISL1, CCNL1, PIN1, RAP1A, PRKCZ, PTPN1, ATIC, H6PD, CPE, CHRM3, XIAP, PLTP, GPLD1, IGFLR1, TCF7L2, HP,
PCYT1A, FFAR2, SOD2, CAPN3, SRD5A1, TIMP1, MTCH2, LRP1B, GPR119, PRKAB1, IRS2, HSD11B2, CGA, TGFA, PRKAA2, AGT, G6PD, MAP3K14, PRKCE, RRAS, CPEB1, MAPK3, AIRE, AMPD1, SYBU,
PTH, MTNR1A, HTR2C, PYY, ATP5PF, C1QTNF5, LEPR, MIR7-1, AGPAT2, PPP1R3A, PASK, MAF, SRC, FGF1, FOXA1, LBP, CTF1, F8, CRP, MAPK8, SLC30A8, KCNMA1, EGR1, KCNA7, HSPD1,
ADRA2A, TP53BP2, GPAT3, DEFA1, PAK1, HIF1A, HMGA1, MEP1A, FAAH, ADIPOR1, IKZF4, SLC7A1, LGALS2, NFKBIA, SCD, RNASEL, MT-ND1, SST, ATF3, SERPINE1, PTPN9, NDUFB6, EIF4EBP1, SELENOS, GPX3,
DPP4, GIPR, MET, CHN2, IL34, BRCA1, CDKN1A, TBXA2R, DCN, HK2, BCL10, GHRHR, PPP3R1, VPS13C, FOXC2, GPRC5B, GAS6, GSTT1, WNT5A, HNF1B, AOC3, GH2, GYS1, ASIC3, UCP2,
AKT2, F3, ADIPOQ, SLC2A2, EIF2AK2, CRH, CYP7A1, CD14, FASN, CCND1, NR5A1, LGALS3, CHUK, SGTA, NLRP3, ADAM17, LITAF, IRS1, TNFSF11, CST3, GFPT2, CTSS, ANKRD55, PSMD3, MIR146B,
GIP, MBNL1, PDE3B, MAPK9, VDR, PCSK9, PCSK1, MAPK1, ABCA1, TRB, HSPA1A, P2RX3, MTMR9, RPGRIP1L, SFRP4, PTPN13, AFP, RPTOR, DDAH1, REST, NNT, NOX4, LEP, GIPC1, IGFBP7,
CHN1, TSHR, NCK1, MED25, HPSE, GPX1, HCAR1, IGF2BP2, FFAR4, IGF1R, LEPQTL1, ICAM1, MBNL3, NFE2L2, JAK2, PLA2G6, STX1A, ARHGEF11, KCNQ1, PKLR, PLAG1, LECT2, AGO2, PTK2B, BTC,
GNAQ, IDE, CNKSR1, KCNJ5, IGF2, TIMP3, PFKFB2, TLR4, PRKCA, BCL2, HES1, SPP1, BDNF, TMEM163, HHEX, SELENOP, INSM1, AQP7, RIN1, SLC25A1, PTPRN, ALX3, KLF6, GAB1, TP53,
HMOX1, ATP7A, ANGPTL2, DDIT4, PSEN1, MTNR1B, MAPK14, ANXA1, PPP1R12A, SERPINF1, ITLN1, ATP7B, IL38, SLC18A2, ATF4, HES6, ADGRE5, FXN, PIK3CA, ABCG1, NLGN2, HCAR3, CDC42, MEN1, GPBAR1,
PTPRF, FOXO1, GLUD1, PTGES, CTLA4, EPOR, TFAM, NPPA, INPP5K, PIK3R2, PTGER3, CXCL14, RBP4, SOD1, PHLPP1, IGF1, GSTA4, SERPINA1, STAT3, ARHGEF12, CASR, ADAMTS9, PDZD2, YWHAZ, DLK1,
BGLAP, CD163, GPT, MBNL2, ITGB1, GSTP1, INSL3, CFTR, UNC13B, NR0B2, NEUROD1, PLD3, MIR125A, INS, CXCR3, MFN1, NOS2, LY86, SERPINA6, CP, PPARGC1A, ACADS, MIR29A, APOB, MBL2,
UCHL1, ADRB2, INHBA, HLA-DRB1, ELOVL6, BIRC5, FNDC5, SHBG, SLC27A4, PON3, FAS, GDNF, EIF4G1, PTTG1, DIO2, ITGA1, PROX1, KCNJ15, IL1RN, CCND2, HSD11B1, MSI1, OGG1, VEGFC, GNRHR,
CDKN2B, FBP1, AGER, GPC4, CNGA1, LPL, PTPRA, EIF2AK3, HGF, REG4, APOE, NR3C1, VCAM1, MEF2A, OPRM1, PDIA2, FSTL1, MIR486-1, BCHE, THBS1, CCNG2, ANGPTL6, GNAI1, NOX3, GAL,
FGFR1, GCGR, RAB3B, CHI3L1, MAPT, SDC1, SNTB2, SLC2A1, CAT, MIRLET7A1, NR4A1, GRB2, KCNJ11, MEF2C, RYR1, PAPPA, NFKB1, RPS6KA1, CYBA, PDX1, PHPT1, ACAD10, IL1B, VLDLR, ERN1,
WRN, PRKCSH, WDR6, SERPINB5, RALGAPA2, STXBP4, ADORA2A, CCL2, SSTR2, C3, NEUROG3, PPARG, MT-TL1, BRCA2, CYP19A1, FLNA, ADPGK, CAPN10, GNB3, POMC, FOXO3, SIRT1, STK11, KRT18, BCAR3,
CPT2, CDH5, TM7SF3, PARL, CACNA1D, PMM2, NTN1, IRS4, RYR2, DCD, SERPINA12, AKT1, ROCK1, FIS1, RPS6KB1, SPARC, SYT8, DLG4, IGFBP2, VEGFA, GC, SMAD3, PREX2, LIAS, DGAT1,
SLC25A14, ALK, CRK, CPT1A, NUCB2, ACE, PTK2, WASF2, CYP2J2, CASP3, IL1A, AFM, LYPLAL1, G6PC2, HNF1A, TNF, PGR, RARRES2, STX4, PLCG1, STAR, SPHK1, SREBF2, LRP1, INSR,
CHGB, TNFRSF1B, PBX1, PRL, NEU1, GSK3B, NR1H4, NRF1, KLF7, ACACA, CREM, MAP4K4, H19, PLAT, SP1, PDP1, NAMPT, SREBF1, ADCY10, SULT2A1, HDAC9, HLA-DQB1, PTGS2, CDK5, ARSA,
NOD1, TRIM63, KHDRBS1, NFATC1, FOXO6, PTGDS, STK4, PTHLH, PEA15, SIRT4, RASA1, CCDC88A, ALOX12, BBS12, ARNT, PLA2G7, NISCH, CES1, APLN, CDH13, FGB, LONP1, BSCL2, SHC1, MIR195,
GSTM1, APOA5, SRF, SNAPIN, CBR3, SAA1, GET3, PDGFB, PIK3C2A, SLC5A1, CLU, ELK1, BDKRB2, ADRB3, PNPLA3, PTGIR, HEY1, BMP3, C2CD2L, PLEKHG4, YWHAQ, WFS1, PCSK2, KL, EIF4EBP2,
SMARCD3, AGRP, FGF23, HFE, FURIN, C5AR2, GAL3ST1, EPHX2, ENTPD3, PRKCD, DDAH2, AKT3, JUN, NEGR1, TAS1R2, TFAP2B, CXCL5, CSK, INSIG2, STXBP3, SGK1, PNPLA2, BHLHE40, INSRR, STEAP4,
SENP1, MUC16, PTEN, SOCS7, PCK1, E2F1, PRKAA1, INSIG1, LEKR1, AGTR1, OLR1, MLXIPL, ENPP2, TNFRSF1A, CD38, ATP2C1, MAP3K5, PPY, WWOX, ADM, MTSS1, HAVCR1, HMGN3, CD40LG, FABP2,
IDS, PRDX4, IL6R, APOA2, CX3CR1, ELAVL4, FAM3B, APOA1, PIK3R1, PROC, SOX6, TRPV1, KDR, AZGP1, ZBED3, ZBTB7A, GRN, CETP, GATA2, APP, PPP1R3B, NR1H2, SUMO4, BAIAP2, PPARA,
ENPP1, GLP1R, REM2, SCNN1A, ACTA1, HNF4A, PRKCB, NME1, MTOR, CYP1A2, PRKG1, COX10, ACACB, PRKAR1A, TRPM4, FTO, GRB10, MIR190A, EIF4EBP3, NGF, MFN2, MIR494, TXNIP, MC4R, PTPN11,
AQP9, OGT, AVP, TXN, NEU3, DGAT2, TRAF6, NEWENTRY, AKR1B10, PRKCQ, FOXA2, CREB1, ANGPTL4, CDK2, OSBPL8, PPP1CA, SLC25A4, CASP9, SCARB1, ATF2, SOX4, PTPRVP, ME1, ABCG5, TBC1D4,
ARG1, ACVR1C, CAV1, TBC1D1, PTPRD, NOS3, MTTP, PTPN2, SH2B2, ANK1, PTPA, PCNT, IKBKB, ESRRG, LYRM1, MME, PCLO, HDAC5, MAP2K4, RALGAPA1, ATP6AP2, SIRPA, KLF11, CSN1S1, GCKR,
LMNA, CRTC2, SLC5A2, TRIB3, PHB1, MIR33B, RXFP2, MIR122, PFKFB3, TLR2, HMGB1, MICU1, GCK, GSTK1, RAB2A, FGF21, APOC3, TLR3, B2M, ACSL5, CLIC1, ARHGAP22, KCNA3, MMP1, CIDEA,
MIR146A, DSP, SFRP5, MIR126, DLG2, HSPA5

Gene set: insulin
